Organism: Homo sapiens
Source: Enrichr library Rummagene transcription factors
Set type: gene sets mined from supplementary tables of open-access papers
Resource: https://rummagene.com/

Genes (177):
ABHD8 ACTA1 ACTB ACYP2 ADAMTS16 ADGRV1 ADSS2 AIF1 AMD1 ANO1 AQP1 ARHGAP33 BAZ1A BCAP29 C1QC CACNA1B CAMK2B CCDC7 CCDC88A CCN4 CD247 CD33 CD44 CEP170B CEP55
CHRNA10 CHRNA3 CLBA1 CLCA4 CLDN10 COL17A1 COL6A1 COL6A2 CORO1B CPSF1 CPSF3 CPT1B CSGALNACT2 CXCL1 CXCL11 CXCL2 CXCL3 DEFB1 DEFB126 DHRS2 DPP7 DRD4 DVL1 DVL1P1 EGF
EGR4 EID1 EMILIN2 ERRFI1 ETS1 EYA4 FAM209A FAM209B FBLN1 FBP2 FCRLA FDX1 FGD3 FMOD FRAS1 FREM1 FST FUBP1 GATA1 GATA3 GCKR GFPT2 GREM2 H2AC4 H2AC8
HLA-DQB1 HLA-DQB2 HMGN5 HOXC6 HRH1 HSD17B3 HYDIN IFI27 IFI27L1 IFI27L2 INSIG1 INSL3 IRS1 JAM2 KCNH4 KIF2B KLHL13 KLK11 LCN12 LGALS3BP LMAN2L LOX LTBP1 LY6D MAL2
MGST1 MLANA MMP28 MRPL44 MT1X MT2A MYH4 NAIP NAP1L3 NCOA5 NEDD4L NFIL3 NKX6-2 NOP56 NRSN1 NRXN3 NUCB1 P2RY2 PABPC1 PABPC3 PALS1 PCP4 PDGFRA PFN4 PHF3
PLAAT1 PLEKHA4 PLP1 POLH PPM1K PRSS16 PRXL2A PTGR1 PTN RAPGEF3 RBP7 REG1A REG1B RFC2 RGSL1 RHOH RINT1 SAA4 SALL1 SART1 SCAF4 SCCPDH SCML4 SCRG1 SEC23A
SEPHS2 SERTAD2 SESTD1 SIGLEC6 SKIC3 SLC25A18 SLC3A1 SLC7A10 SLC7A8 SNRK SPRR2A SPRR2B SPRR2D SPRR2E SPRR2F SPRR2G SPTLC1 STMN1 SYNPO TENT4B TMCC3 TNFSF13B TSPAN7 USP3 USP4
VGLL3 ZCCHC24

Set: PMC3644282-1471-2164-14-110-S3.xls-Contextual Gene Set Ref Can-MYOD1 MYOD1
Study: PMC3644282
